Organism: Homo sapiens
Source: miEAA, GO Annotations indirect mature

microRNAs (31):
- hsa-miR-106b-5p
- hsa-miR-1238-3p
- hsa-miR-125b-5p
- hsa-miR-130b-3p
- hsa-miR-143-3p
- hsa-miR-17-5p
- hsa-miR-203a-5p
- hsa-miR-21-5p
- hsa-miR-218-5p
- hsa-miR-221-3p
- hsa-miR-29a-3p
- hsa-miR-29b-2-5p
- hsa-miR-29b-3p
- hsa-miR-29c-3p
- hsa-miR-302a-5p
- hsa-miR-335-5p
- hsa-miR-338-3p
- hsa-miR-451a
- hsa-miR-452-5p
- hsa-miR-4691-5p
- hsa-miR-491-5p
- hsa-miR-519d-3p
- hsa-miR-520g-3p
- hsa-miR-524-5p
- hsa-miR-544a
- hsa-miR-670-3p
- hsa-miR-6749-3p
- hsa-miR-6792-3p
- hsa-miR-708-5p
- hsa-miR-767-5p
- hsa-miR-9-5p

microRNA set: tissue remodeling (GO:0048771)
